Organism: Danio rerio
Source: FishEnrichr library GO Biological Process GeneRIF Predicted zscore
Set type: genes predicted for the term from their co-expression with genes already linked to it

Genes (71):
- cxadr (CXADR cell adhesion molecule)
- myo18ab (myosin XVIIIA b)
- inppl1a (inositol polyphosphate phosphatase like 1a)
- vclb (vinculin b)
- fgfr2 (fibroblast growth factor receptor 2)
- rab11a (RAB11a, member RAS oncogene family)
- ephb4b (eph receptor B4b)
- myh10 (myosin, heavy chain 10, non-muscle)
- net1 (neuroepithelial cell transforming 1)
- slc6a9 (solute carrier family 6 member 9)
- plxnb2a.1 (plexin b2a, tandem duplicate 1)
- cavin1b (caveolae associated protein 1b)
- itgb1a (integrin subunit beta 1a)
- tgfb3 (transforming growth factor, beta 3)
- foxo4 (forkhead box O4)
- vdac2 (voltage-dependent anion channel 2)
- fgfr1a (fibroblast growth factor receptor 1a)
- gpc4 (glypican 4)
- col12a1a (collagen, type XII, alpha 1a)
- amotl2a (angiomotin like 2a)
- fermt2 (FERM domain containing kindlin 2)
- jam3b (junctional adhesion molecule 3b)
- tbx2b (T-box transcription factor 2b)
- erbb3b (erb-b2 receptor tyrosine kinase 3b)
- myo5b (myosin VB)
- zeb1b (zinc finger E-box binding homeobox 1b)
- smyhc1 (slow myosin heavy chain 1)
- ajuba (ajuba LIM protein)
- col1a1b (collagen, type I, alpha 1b)
- col4a6 (collagen, type IV, alpha 6)
- cd36 (CD36 molecule (CD36 blood group))
- creb3l2 (cAMP responsive element binding protein 3 like 2)
- gamt (guanidinoacetate N-methyltransferase)
- ppp2r3a (protein phosphatase 2, regulatory subunit B'', alpha)
- rock2a (rho-associated, coiled-coil containing protein kinase 2a)
- notch3 (notch receptor 3)
- erbb3a (erb-b2 receptor tyrosine kinase 3a)
- cd2ap (CD2 associated protein)
- lrp5 (low density lipoprotein receptor-related protein 5)
- fbn3 (fibrillin 3)
- macf1a (microtubule actin crosslinking factor 1a)
- sdc2 (syndecan 2)
- epha4a (eph receptor A4a)
- prkar1aa (protein kinase, cAMP-dependent, regulatory, type I, alpha (tissue specific extinguisher 1) a)
- cdh2 (cadherin 2, type 1, N-cadherin (neuronal))
- col2a1b (collagen, type II, alpha 1b)
- boc (BOC cell adhesion associated, oncogene regulated)
- pdgfra (platelet-derived growth factor receptor, alpha polypeptide)
- yap1 (Yes1 associated transcriptional regulator)
- akt2 (AKT serine/threonine kinase 2)
- cdon (cell adhesion associated, oncogene regulated)
- adgra2 (adhesion G protein-coupled receptor A2)
- sox9a (SRY-box transcription factor 9a)
- apoa4b.1 (apolipoprotein A4 b, tandem duplicate 1)
- col18a1a (collagen type XVIII alpha 1 chain a)
- erbb2 (erb-b2 receptor tyrosine kinase 2)
- dmd (dystrophin)
- col12a1b (collagen, type XII, alpha 1b)
- fzd2 (frizzled class receptor 2)
- ldb3a (LIM domain binding 3a)
- cav1 (caveolin 1)
- hspg2 (heparan sulfate proteoglycan 2)
- dusp6 (dual specificity phosphatase 6)
- sptan1 (spectrin alpha, non-erythrocytic 1)
- mef2ca (myocyte enhancer factor 2ca)
- ehd1b (EH domain containing 1b)
- mmp15b (matrix metallopeptidase 15b)
- tp53bp2a (tumor protein p53 binding protein, 2a)
- dtnba (dystrobrevin, beta a)
- cyp3a65 (cytochrome P450, family 3, subfamily A, polypeptide 65)
- col4a5 (collagen type IV alpha 5 chain)

Gene list: cytoskeleton organization (GO:0007010)
